# Lung v1-L1-Platelet/Megakaryocyte

Organism: Homo sapiens
Source: Enrichr library Azimuth 2023
Set type: marker genes of a cell type
Resource: https://azimuth.hubmapconsortium.org/

Genes (9):
- TMEM40 (transmembrane protein 40)
- ACRBP (acrosin binding protein)
- CABP5 (calcium binding protein 5)
- GP6 (glycoprotein VI platelet)
- ITGA2B (integrin subunit alpha 2b)
- GP9 (glycoprotein IX platelet)
- CMTM5 (CKLF like MARVEL transmembrane domain containing 5)
- PF4 (platelet factor 4)
- GRAP2 (GRB2 related adaptor protein 2)
